# Inosinic acid

Organism: Homo sapiens
Source: Harmonizome dataset HMDB Metabolites of Enzymes
Set type: metabolite
Association: protein-metabolite associations by manual literature curation
Measurement: association by literature curation

Genes (29):
ADSS1, ADSS2, AMPD1, AMPD2, AMPD3, ATIC, CANT1, ENTPD1, ENTPD3, ENTPD4, ENTPD5, ENTPD6, ENTPD8, GMPR, GMPR2, HPRT1, IMPDH1, IMPDH2, ITPA, NT5C, NT5C1A, NT5C1B, NT5C2, NT5C3A, NT5E,
NT5M, PYGB, PYGL, PYGM

Link: http://www.hmdb.ca/metabolites/HMDB00175
